Organism: Homo sapiens
Source: GTRD 20.06 (part 3 of 4)
Method: at least one ChIP-seq meta-cluster of the factor in the promoter, -1000 to +100 bp from the transcription start site

Bound genes, continued:
CDK17, SMIM7, ENSG00000256632, GPALPP1, MTREX, COPZ1, TAF15, AC005540.1, RNF121, SNX6, BCDIN3D-AS1, TMEM268, CALM1, ATP6V1D, ENSG00000214439, ENSG00000270673, TPR, PIP4K2B, JADE1, COQ6, HSPA9, USP46, FOXD4L1, NR3C1, TMPOP2,
CRYBB2P1, ZHX3, AL353771.1, AKT3, ADGRF3, PCOTH, FAM193B, FGD6, SLC39A9, FMR1-AS1, NUBP2, TLCD2, ABCA15P, UBXN10, LINC03015, PLA2G6, METTL18, CEP128, RNF32, AP4E1, SF3B1, CIT, AC012485.1, SFMBT2, ZFYVE21,
CCDC7, SLC25A46, ENSG00000224467, TRPC4AP, LINC01275, PSMA6, MIEN1, ZNF710, CAMLG, H2BC12, IZUMO4, TTC3, LINC03100, CSTF3, HACL1, RAD52, ZCCHC7, KAT8, EEF1AKMT1, SVBP, ANTXR2, CFD, LINC00877, TRIAP1, ICMT-DT,
POLI, MTA2, DHX36, ARIH2, INTS10, UNC119B, ENSG00000273184, LINC00926, TDP2, AL137060.3, BIRC5, NOTCH2NLA, SDE2, TRAF3IP2-AS1, ACOT8, VIPAS39, DCLRE1B, PGAM1, METAP2, ABHD14A, MYO1C, TCTA, EMC7, CEP112, MAP3K8,
TMEM183A, ADAR, EIF4A2, FAM111A-DT, RBM18, GON4L, ENSG00000256951, LLPH-DT, ILRUN, ENSG00000253133, DCUN1D2, FMR1, FBXO48, NCAM2, WDR45B, MAP1A, ENSG00000276087, PFDN6, DLG4, ARSJ, UBALD2, TAF1A-AS1, STRADA, PIERCE2, AC044849.1,
PKMYT1, CCNK, ENSG00000244560, AL157813.1, LOC101928053, ARRDC3-AS1, AC073508.3, RLIM, SRA1, SNHG31, AL360012.1, FBXO21, COSMOC, AL356488.2, RN7SL535P, SHARPIN, UBA52, GDF15, RARS1, PIGV, DDX11L10, CEP250, GTF3C4, ENSG00000176933, DDX1,
CISD2, EXOSC2, RPL19, ENSG00000258311, TMEM106B, TMCC1-DT, ENSG00000227262, AC010205.1, GLCCI1, IFT140, P2RX4, CCDC18, KLLN, ECPAS, VAMP3, H2BC8, RBBP4, TRABD-AS1, SNORD3J, ETV5, PDE7A, MAN1A1, SIPA1L3, ALDH3B1, DHX35,
PDRG1, ENSG00000228293, KREMEN1, WIPF1, RCE1, TWNK, ST13P20, RILPL2, GTF2A2, TCEA2, CHRNA3, SNORD1C, ENSG00000278952, ANKRD11, FANCG, MT-CYB, CAPZA2, COL9A2, ATG2A, CTTN, RNF19A, QTRT2, AL353801.3, IPO5, EHD1,
AC087239.1, AATF, SHMT1, CTXN1, ZFP90, GATM, ZNF561, BCAT2, SNX17, SELENOK, RAPGEF6, ADAM10, APAF1, SCARNA13, KIF3B, CKAP2L, ITPR2, ENSG00000236278, AC093512.1, ZNF236, INTS6, ST3GAL5, TMEM127, ANKHD1-EIF4EBP3, FAM169A,
PCNT, SNX18, CGGBP1, ZFP82, COX11, HSPB6, TRAPPC8, SPATA33, AC023509.3, AL358472.4, DMAC2L, RACK1, LILRA1, CTDP1-DT, RBM7, ZNF875, AC147067.1, FRG1CP, POLE, CBX4, LINC00869, SCMH1, CXorf58, PHOSPHO1, AKR1C3,
FAM168A, hsa-mir-423, OS9, ENSG00000249085, C1RL, ZNF746, KIAA0753, ENSG00000233661, CYLD, RPS27, VRK3, CAMKK1, CDK6-AS1, NAA30, PNKD, ARMCX3, ENSG00000275693, CHMP7, AL732314.6, EAPP, GOT1-DT, ENSG00000254635, AL132857.1, NKAIN4, PPP2R3B,
ZKSCAN8, AC009086.2, SLC25A11, AC010198.1, SPHK1, CREB1, BBS12, FN3KRP, APEX2, MIR1538, RETREG2, AC134043.2, RAB7A, DTL, PRMT1, GAA, AP4B1, SLC35A5, FBXO5, RABGGTA, TBC1D31, CEP55, PKDCC, MAP3K11, TRAF1,
ALAS1, GNPDA2, RSL1D1, LARP4B, RGS12, PDCD4, MIR3678, SLC2A11, SLC38A2, SELENBP1, PLEKHM2, AC104662.2, WRAP53, ENSG00000282840, RPS19, ADAT2, PCCB, MVD, CBX1, AC134349.1, EML6, DHX30, POLR2H, H2AC4, ENSG00000269243,
MAN2C1, BCKDK, TBC1D23, ENSG00000255145, AHSP, FAM117A, GAS2L1, TAX1BP1, ALKBH6, SEC22C, ASNSD1, PPP1R15B, KATNAL1, ENSG00000282836, RBM8A, AC083843.2, THAP12, TMEM97, COQ8B, FAM228B, PEX11B, RGS13, SLC9B2, PLAGL1, DNM1,
UBE2L5, LRRC75B, ENSG00000272853, LMTK3, NOP2, TIMCC, FBXL20, AGBL2, ARHGAP24, MT-ND6, SLC39A14, EDRF1-DT, ST3GAL4, TNXB, DIABLO, SETD2, ENSG00000212127, MT-ND2, STK32C, THAP9-AS1, UPF1, PPP1R12A, ZNF570, LYSMD3, ITM2B,
NDUFAF2, C11orf91, PEF1, EPB41L2, LDB1, MYNN, CIAPIN1, CCDC88C-DT, ENSG00000267282, ENSG00000263212, MICA, RANBP1, PSMC6, ZNF331, ZNF79, Z93930.2, HES4, SMC2, ZNF799, ACTR5, PPP1R35-AS1, TMEM52, PIAS2, MIIP, PLEKHH3,
POLR2B, ENSG00000279641, LRFN4, PPP1CC, PPME1, PIERCE1, FILIP1L, KLF5, VHL, TIGD2, NSUN6, HARS2, SNORD14E, SMIM12, RMND1, SINHCAF, ENSG00000272617, ZBTB7A, TEFM, DDX47, FOXN2, PISD, FER, MMUT, RBBP7,
FBXL3, H2AZ1, ENSG00000262660, TRAPPC13, HDHD2, TESC, NRF1, SCAMP2, ZBTB38, EIPR1, GPR132, AGL, LINC01128, ENSG00000279742, SAP18, RABGAP1L, TBK1, NRIP1, WHAMM, ARHGAP17, ADAMTS6, RPUSD4, FH, PIK3C3, HSPA8,
ZBED11, PCNP, ZNF394, HIVEP3, SLC38A9, AREG, SLC25A32, LOC124904634, SLC25A5, MRPL36, ENSG00000268107, ENSG00000280367, KBTBD11, RPSAP18, FDX1, SGF29, TSC2, HEXA-AS1, COQ5, FGF9, DNA2, RN7SL521P, ENSG00000268744, NAPG, CDC37,
LRRC51, ENSG00000258924, CASC2, RAD23A, MRS2, EEF1A1, COPS8, ANKRD17-DT, POLR2E, CRCP, ZNF280C, CD99L2, RAB27B, ZCRB1, MECR, AC005920.1, GPR176-DT, ENSG00000250061, EXTL3, AP4M1, SDR39U1, SMIM20, CEP85, NPW, WIZ,
ENSG00000272502, TENT4B, TTL, SYNCRIP, MAT2A, ORC6, HIF1A, ENSG00000255921, ZNF543, LZTFL1, EIF4E, ACSL6, ANKRD17, ENSG00000231856, SMARCA2, PYCARD-AS1, SYT9-AS1, SMAP1, ZNF703, NCDN, NFKB2, SYCE3, AL357078.1, CPNE1, DSTYK,
TGFBR3L, TRIM58, SREBF2, CSE1L, HSDL2, AMZ2P1, RARA, ZNF862, ENSG00000277112, ENSG00000237499, RANBP17, ABCB10, TMEM147-AS1, SEPTIN7-DT, XPC, ZCCHC8, SDHAP4, KIAA0319L, NDRG1, HMGA2, ENSG00000260729, STK11IP, ENSG00000276185, HOXA10-AS, GDI2,
ZNF773, PPP2R1A, NCALD, MEGF8, TM9SF3, RFWD3, LAMTOR3, KBTBD11-AS1, TMPO-AS1, ZNF410, EIF1AY, DACH1, RNASEK-C17orf49, NADSYN1, ENSG00000238290, DERL3, ZNF816-ZNF321P, ZC3H14, ICE1, ENSG00000272822, MIR4536-1, NDUFS6, ENSG00000265818, AL158211.1, BTF3,
CISD1, PEMT, TXNIP, ENSG00000266904, SNUPN, AC090181.2, SAXO6, CHORDC1, ENSG00000256646, CCDC169-SOHLH2, ENSG00000272205, RNF141, ENSG00000215811, CTBP2, ENSG00000258633, VMA22, ARID4A, PSMD14-DT, EIF1, ENSG00000225407, SNX15, CASP3, PDIA4, MISO1, VPS16,
TMEM161A, CENPF, AL354892.1, PTENP1, MED22, ATR, CMC4, ANKHD1-DT, LOC105372705, AL391262.1, AL117379.1, TMEM177, PTGES3L, IQGAP1, KDM4D, ROGDI, CAPRIN1, FNBP1L, DYM, ENSG00000283064, ELK4, APOL3, PLCG1, OSBPL5, BTN2A1,
ISL1, AC024575.1, HAUS1, ENSG00000267475, SMC3, TMEM91, NADK2, INHBA, CCDC71L, KIAA1143, TRAPPC2, CEP89, C5orf63, TMEM18-DT, SPTAN1, TSLIG1, ZNF451, ACSL4, ITGBL1, UBA5, CDC20, UBA3, PAX6, TOMM5, YPEL2,
ENSG00000257155, UQCRH, PPP1R21, MACO1, MS4A18, AP001432.1, ABCA5, SMIM29, ENSG00000236643, PNPLA8, PRPF40B, TAL1, TMEM248, CSGALNACT2-DT, UBXN2B, DOCK4, DCAF1, ENOSF1, TMEM123, CDIN1, ZCCHC17, APPL2, ENSG00000260641, CHMP1A, FES,
SIRT6, CBFA2T3, CSRNP2, LOC100129344, ENSG00000259661, DARS1, PVT1, EWSR1, LOC100506235, CELF2, LINC00886, IL7, KATNB1, DBF4B, PTBP1, ZNF717, CPOX, ACSL3, ABHD17A, RHAG, MRPL46, AC116036.2, RNASE2, ALOX12B, RSPH1,
PTK2, ENSG00000230438, AL359711.2, BZW1-AS1, NDEL1, PTGES2-DT, KIF4A, TRIR, ENSG00000263627, COPB2, LINC02901, DYNLT2B, ZNF487, TAF1D, RASSF1-AS1, PKNOX1, C2orf42, MRPL52, DHRS13, METTL25B, ENSG00000226055, ENSG00000272524, DAB1, ELMO2, IGHD,
PARAIL, ITGB1, RAB3D, WSB1, INPP5A, ZNF624, ENSG00000253603, MRPS21, AL157762.1, ENSG00000275945, TMEM230, NDUFV2, NAGK, CDKN2AIP, AK9, RALY, ENSG00000224311, ENSG00000280239, RPAIN, ENSG00000275559, MYLK3, AGA, XYLB, LHX2, AP003680.1,
ZNF600, SCCPDH, AC025171.5, RTN4, ZNF576, POLK, PMEL, TTC38, SLC7A5P1, SSR3, IL40, IFT172, ZNF302, IDH3B, RRP8, C1orf162, GALT, UNKL-AS1, PPP4R1, POC5, TRAP1, CYP20A1, ACVR1, SIAH2, ZNF341-AS1,
C16orf54, SIL1, ZNF652, DDX42, STX16-NPEPL1, ATP13A4, CATSPER2P1, TOB2, TMEM80, SAMD15, DIPK2A, QTMAN, FASTKD3, STAG3L4, ENSG00000259132, LINC02777, LMBR1, AL133551.1, TRMT1, DCLRE1A, CLPX, SPHK2, TADA1, TMEM9, SNHG26,
MIR584, NUMBL, ROMO1, NFE2L1-DT, AL442128.2, PFN4, KIAA0825, ZNF623, LOC100130612, RPS4X, BTD, UVSSA, CTSZ, TMEM87A, ENSG00000214826, ENSG00000278963, RNFT1, CDKL1, ENSG00000272894, PLOD3, ENSG00000279865, NDUFC2-KCTD14, GBA1, C3orf80, TTLL12,
LRRC59, ENSG00000272086, ENSG00000249650, ACTG1, URM1, GLCE, ENSG00000273249, TMEM126A, USP7-AS1, ZNF597, CD59, RHNO1, ANKRD18B, AC010834.3, BMI1, POMGNT1, DNAJC25, OGFR-AS1, CASZ1, FANCD2, RCL1, U2SURP-AS1, FO704657.1, SETD9, RREB1,
PPT1, CA2, GALM, PSMC2, H3-3B, FANCE, UQCC4, REXO4, TPP1, CDR2-DT, ENSG00000280277, XBP1, GFUS, ZMYM4, ZNRF3, ENSG00000232815, C8orf88, COL15A1, PARVB, ATP1B2, RAB18, HILPDA-AS1, SGK1, FUZ, DMTF1,
FAHD2A, WAPL, CZIB-DT, ENSG00000178636, ZBTB18, SPRYD4, SNCA-AS1, AC011468.5, RRS1-DT, RNF2, CCRL2, H4C16, PFKM, NDUFAF6, ID1, CYKILR, NDFIP2, TSHZ3, DENND4C, ZNF830, AMMECR1, CFAP20, TMEM208, PLEKHM3, SMG5,
ENSG00000265257, CDCA5, HSP90B1, GAPVD1, ZC3H3, HOXC6, MIR3659HG, RBM4, STARD9, FLOT1, SCAMP4, PFN1, MFN1, AC084125.1, NBAS, PCMTD2, LHPP, SEC14L4, NUDT22, NDUFB3, CBLN1, VSIR, UTP15, PJVK, RPL28,
YTHDF3, ZKSCAN2, RNF213, DUSP28, UBE2G2, GARNL3, DCTN6-DT, CD47, SANBR, H4C11, H2AC12, HLX, SQLE, SLC30A6, ABHD6, SARAF, MKLN1, BICD2, HASPIN, AGPS, NDFIP2-AS1, HDAC4, AC001226.1, LRP4-AS1, RPL10,
ENSG00000228506, ERFE, ENSG00000226803, ARL4C, SAP30, ABRAXAS1, EHBP1, ETAA1, NIP7, ARL5C, EIF3J, NKTR, WDFY1, AL121906.1, GPR176, COPS7A, C8orf76, ENSG00000237637, AC010271.2, TYMS, AGPAT1, AP3B1, KITLG, CFAP43, AGAP3,
PDIK1L, LRRD1, EPHB6, MSTO1, ARHGEF19, ENSG00000196826, CRADD-AS1, SPECC1, ENSG00000224786, ENSG00000279257, EXOSC3, DYNC1H1, TNRC6A, ZNF134, KLHDC10, SNHG33, TOMM22, ZC3H18, REV1, AC106028.5, AAR2, SGCB, TMEM41B, RNU5D-1, AC103952.1,
IL15RA, MIR616, MSI2, PCBP2, RPL11P4, CCT6P1, IL5RA, MIR4522, DDIT3, CDC26, SSNA1, HDAC10, HCG27, AGBL5, AKAP8L, TMEM102, ALG5, MTFR2, RSRC2, DCAF13, ENSG00000259467, NUP188, APOBR, ZNF277, FZD3,
AC008406.3, LYPD5, SPNS1, FKTN, PPARA, ENSG00000254732, NME6, TCHP, ENSG00000273004, ACER3, ATPSCKMT, TMEM164, SRPRA, RN7SL45P, WDR89, SUPT5H, NACA, CEP152, FLYWCH1, NR2F2, ZNF45, TMED9, PPOX, ADNP2, NFE2,
BCAP31, ZNF217, VPS4B, L3MBTL2, ITGA6, JMJD1C-AS1, VIM, CYB5R4, WNT7A, GPS1, ENSG00000272057, SART1, NR2C1, RPAP3, AC011815.1, OTUD5, AKAP11, C15orf61, RAB11FIP3, SMNDC1, RPS6KB1, U2AF2, TIMM17A, DMXL2, XPNPEP3,
PSMB7, ARL8B, SLC25A21, SNHG4, TMEM138, GSE1, CGAS, LRRC75A, TCF25, SRGAP2, CHAF1B, RFX5, AKAP7, CHSY1, RBM33, RNF24, CYCS, THOC1, QSER1, PPP6R2, AL590714.1, ERV3-1, PSMA1, OXSR1, POPDC1-AS1,
EHHADH, EIF3D, BFSP1, SRR, BTN3A1, CSF1, LOC101927687, ENSG00000277986, ASXL1, AKAP8, FRAT2, UHMK1, EVI5L, EIF6, SP3, ARMC10, ZNRD2, MANEA-DT, RIBC2, HCFC1, TAF13, LRRCC1, RGMB-AS1, POLN, CLOCK,
PRKRA, PSMC4, TMEM143, MIR550A1, RPGRIP1L, TFRC, MAP1LC3B2, DUSP5, STAM2, NATD1, SLC39A3, TBC1D19, SKAP2, ADAM17, ENSG00000169093, ENSG00000240790, BIN2, ENSG00000268870, AC243571.2, ZRANB2-DT, SAP30BP, PVR, AC073263.2, DDX60L, DLST,
SDK1, TSTD1, NAV3, EPCIP-AS1, WDHD1, NVL, HAGH, YLPM1, AC120114.2, ZSCAN29, TMEM26, TAF1, CLCN4, SMYD4, MED4, TPM1, RBM5, VANGL1, SNRPG, INPP5F, MICOS10, GTPBP4, TSBP1, ENSG00000265451, LTC4S,
TMEM243, RNPEPL1, ENSG00000261349, ARHGAP5, STK25, SF3A3, TOR2A, TMEM14B, FAM91A1, NRDE2, RNF170, SNHG16, ZNF638, NDN, MTRR, ENSG00000233825, MAPK1, SNX30-DT, MAD2L1BP, SLC43A1, NAGA, MEF2A, NUBPL, H2BC27P, SYP,
PRDM11, EIF4ENIF1, SLCO3A1, ACAD8, TAOK1, HMGN3, LINC03009, SH3RF1, TUBGCP5, SRSF2, MTFR1, RDM1P5, SLC35A1, KHDC4, IRAG1-AS1, DARS1-AS1, LOC101929566, MIR17HG, CCDC28A-AS1, ATAD2, PABPC4, PIR, ENSG00000254884, IPPK, SMIM15,
ATPAF2, YIPF1, AL023803.3, ZNF324, ANKRD35, ZZZ3, ENSG00000120709, WDR48, SNORD14C, ZFX, ZNF25, EIF2AK1, CDK2AP2, SNRPF, ENSG00000236269, ZNF580, SOS2, TRMT2A, APMAP, LRRC1, CLASP1, FBXO30, LACC1, ENSG00000272969, VCF2,
MYL12-AS1, SNORA48, PPIB, PALS1, IGF2BP3, STARD6, ENSG00000271040, ENSG00000281501, TMEM169, H3C8, RAB6A, BBS4, SLC20A2, RANBP3, PLXNB2, SRBD1, USP4, ENSG00000236333, WASHC2FP, TRAJ36, RNF40, STAT1, PPA2, SMARCC2, AGO3,
TNKS2, DDX52, AC048341.2, ENSG00000254929, EZR-AS1, ENSG00000167774, GSAP, MCM8, ABHD3, KCNK10, SNORA13, ENSG00000269667, CHAF1A, NSUN4, USHBP1, AANAT, MFF-DT, TGOLN2, SMAD1, DPH5, MRNIP, SSU72, ENSG00000215838, IKZF4, AC018653.1,
MIR142HG, GBP4, BTG3-AS1, PLEKHF2, GAS7, NAP1L4, KIAA2013, B3GNT5, NOB1, PGM5P3-AS1, PFN2, THYN1, CDC14A, CEP135, AL162385.2, UTRN, ZNF528-AS1, ENSG00000280530, SP2, RBM14, IDH3A, ZMYND8, C4orf36, ENSG00000253549, RNU7-1,
KANSL1, DPH2, NCOA7, ENSG00000272556, PATL1-DT, TMEM86B, GPD1L, UNC45A, ZMPSTE24, MON1A, ATG7, HSPA5-DT, MIR3178, PRDX6, SRGAP3, ZDHHC11, ENSG00000267002, ENSG00000267598, USP15, TUG1, GOLGA5, KPNB1, ERH, MTRES1, SDAD1P1,
RINL, ENSG00000283310, C18orf54, PSMG3-AS1, TMEM14B-DT, CIAO1, REEP5, LUZP1, GGA1, RTL8A, NIBAN3, BLTP3A, ZFYVE1, MIR1207, TOP3A, MANBAL, IQCK, AC025162.2, USP24, ALG9, MINDY2-DT, YY1, TMEM205, RPL36, RIBC1,
ETF1, GTF2H1, SNAPIN, SIPA1L1, CCAR2, ISCA1, RAB3IP-DT, RBKS, PTTG1, ENSG00000272721, TPPP, TTC39C, SC5D, EEF2KMT, METTL5, PPP4C, AC008622.2, AL136964.1, ANKRD13C-DT, RN7SL2, RPL23AP82, CARM1, TIMM9, SEC22A, SIRT3,
ARFGEF1, ENSG00000225880, SEPHS1, ENSG00000230310, RNPC3-DT, N4BP2L1, C18orf32, CCDC169, LTBP3, PCGF5, ENSG00000273341, TMEM68, TTF1, LINC00960, RRP12, KAT14, NIFK-AS1, RPS28, TNS2-AS1, ENSG00000225975, MRPL3, POGK, EPHX2, AC135050.5, ALDOA,
PTPRG-AS1, GPN2, IRF2-DT, STIL, CNTD1, ZNF771, YKT6, AP001437.1, MAPKAPK5-AS1, DYNC2H1, NBPF15, IWS1, ZSCAN26, AC009686.1, ENSG00000261002, TBL3, ABHD13, ENSG00000283411, MMAB, LSM14A, SLC35B1, SERPINB9, MPHOSPH10, CCDC138, TMEM59,
FUBP3, C3orf62, PNRC2, SLF2, KANSL3, EXOSC1, PCYOX1, LINC02614, ZNF587B, SNX10, ENSG00000272980, ST18, SLC30A6-DT, RFX1, LINC00477, RAB8A, NPRL3, CISH, PMPCA, FYTTD1, TTC36-AS1, APTX, HOXA10, SOCS2-AS1, NEMP1,
GRHPR, MEAK7, TACO1, LMNTD2, SLC12A2-DT, KDM4B, VPS33A, TIGD7, AC017083.1, BAP1, DHX9, AC026458.2, MYADM, TMX2-CTNND1, TNKS2-DT, TOMM20L, ENSG00000242073, C22orf23, RBAK-RBAKDN, NUP43, RPS6KB2, PSMC5, ENSG00000232065, NAIF1, COQ10B,
ENSG00000111850, SLC4A2, VCPIP1, ACAD11, TMEM50B, CFAP70, NSMCE3, FTSJ1, ANKRD12, RPL22L1, PATL1, ZBTB9, IGFBP7-AS1, ARCN1, AC025423.1, ABCE1, FAM234A, SMURF1, DVL2, BANP, ZFP30, PRKCQ, FLCN, COPB1, MIR4710,
EXOSC9, PER1, CEPT1, HMG20B, MXD1, TMEM170B, TPCN2, CORO7, LNCOC1, SHPRH, INTS7, CHML, BNIP1, AZI2, MCM2, AC011815.2, DGAT1, CDK20, ENSG00000273189, HSD17B4, TMEM147, IL6ST-DT, ITPR1-DT, TMX1, ENSG00000225138,
AC027682.6, ACER2, B3GAT3, AC135178.4, RNF14, C21orf91, ENSG00000255121, ENSG00000223734, WAC, IL4R, ENSG00000272192, SLC71A2, JTB-DT, FGFR1OP2, ABCC4, TNIP2, C2CD5, LINC00471, KBTBD2, PRPSAP2, PRPF4, SLC38A10, CHRAC1, H1-2, HHAT,
UFD1, ENSG00000271598, MADD, MRPL32, DYRK4, MYL12A, ZNF552, ARL5B, ZNF818P, ENSG00000269514, ATP6AP1-DT, MIR3651, ENSG00000260498, LINC01144, IP6K1, ZNF416, ZNF225-AS1, FLAD1, RTF1, OPCML, IFT38, UBE2N, PLEK2, NHERF1, MEIS1,
FAM21EP, ARRDC2, NBPF25P, VTI1B, ABTB1, FUBP1, PARPBP, SNORA7A, ENSG00000277553, C12orf57, NAPEPLD, ENSG00000236617, ZNF8, DNAJC5, GPI, ENSG00000265008, ENSG00000263809, LONP2, ENSG00000214559, RC3H1, AC245014.3, ENSG00000248278, UNC5C, UCK1, SGMS1,
COMMD10, SARNP, OAT, TH2LCRR, APOL2, ENSG00000259867, GFPT1, AC067930.1, AMOT, SEC24A, BORCS5, AC139149.1, ARFIP2, MANSC1, RCAN1, RPL10A, ENSG00000166272, PET100, FSD1L, FRS2, ENSG00000180189, CLPTM1, SBNO1-AS1, PIM2, CREBRF,
KAT7, ORMDL2, P4HTM, ZEB2, ISY1, SMG6, CYB5D2, ENSG00000246982, WARS1, MEX3B, ENSG00000245281, TSPYL2, NDUFA1, LENG8-AS1, ENSG00000283208, DSC3, POMGNT2, USP35, KSR1, ENSG00000257221, GNPTAB, SNAI3-AS1, SLC75A1, MYH9, RAC3,
KIFC2, MTF2, ENSG00000277602, ACTL6A, JMJD7, SNRPB, FAS, AC008608.2, SPATA7, ESYT2, DKC1, ESS2, CNIH3, GPHN, PIGA, GPR180, PSMB8, AKT1S1, PCYT2, TRMT11, RESF1, DUS2, CPB2-AS1, PRR5L, TMEM38B,
SCAF4, CAMTA1, ENSG00000267299, ENSG00000246263, ARL6, SLC3A2, PTGES3, SENP8, MIR377, SNRNP70, ZNF696, ENSG00000274922, RAD17, MICOS10-DT, H2BC21, MIR99AHG, UBL7, AKTIP, TRIM4, TXN2, MEF2C, BCL2L1, ERBIN, RNU4-65P, PBX2,
ENSG00000259349, ARMC2, SNHG15, P4HA3, LARP4, RNU6-1016P, CTR9, ENSG00000260778, TJAP1, EXOC2, MCRIP1, BRK1, LRP3, NR1H2, PRPF38B, PPEF1, TSC22D3, METTL9, ZNF407, SPAST, BCAS3, AC027644.3, MYL11, ZNF273, FAM111B,
PRICKLE1, ENSG00000273571, EME1, SECISBP2, TRIM8, ZNF107, ZNF691-DT, YIPF7, CUL2, TBCD, PCSK7, RPS4Y1, COX10-DT, RIPK1, SAR1B, ENSG00000260992, CBX5, ENY2, CLK2, ZNF775, PRKD2, FBXW8, ZNF71, SLC35B2, ATAD1,
ARFGEF2, POLR1E, BRME1, MCMBP, ANKRD42, ENSG00000283179, SYPL1, ENSG00000280987, EIF2D, MISP3, ACKR1, KLHL36, EIF4G1, CENPS-CORT, TP53, AC020922.4, CABIN1, MFAP1, MIR638, ARPP19, IL10RA, ADAT3, HSP90AA1, MIR4706, CCHCR1,
ALG11, ARVCF, NUF2, WDR81, MIS18A, DCXR, ZNF185, PEBP4, EDF1, ATL1, PHF10, APH1A, ODC1, MFN2, PPP2CB, STRAP, SVIP, DNAJB11, DUSP1, ZNF317, FOXJ2, GAB3, CANT1, FBXL13, HDAC11,
SAFB2, ENSG00000271474, ENSG00000259642, RPRD1A, OPA3, MARS1, WDR27, CNTLN, PTDSS1, ADGRA3, RNASEH1, ENSG00000279840, ENSG00000276141, POMK, POLG2, LYRM2, ENSG00000224988, SPESP1, NFIC, DOLK, LSM10, TRERF1, MIF4GD, MED18, ENSG00000258790,
LASP1, CAPZB, ENSG00000215067, CA13, GNRHR2, SEM1, MST1, SCAP, SMTN, DNAJB12, ABTB2, ENSG00000231808, TTLL5, CCDC163, DDIAS, SLC25A40, AMDHD2, CRY2, EZH2, CFAP54, MMP24OS, IFIT3, WARS2-AS1, POLA1, ZNF221,
DNAJC2, UBL3, FLJ13224, FOXO4, NARF-AS2, AP003419.2, GTF3C6, ENSG00000277502, CYB5A, CTSC, CSNK1A1, AC010320.1, ZNF557, ENSG00000238287, XPA, PI4K2A, TAF10, POC1A, FAM222A, ITPRIPL1, AGO2, TMCC2, RPS16P8, GTF3A, STX5-DT,
LINC02709, ZFAND6, SPTBN4, PRXL2C, ZYX, ARL4D, CIRSR, AL139099.1, PSME3IP1, ENSG00000260101, DNMT1, NTHL1, ENSG00000230530, USP49, ENSG00000272772, UBR5, HSPA2, ENSG00000261420, AC079834.2, AC105137.2, ZNF345, PSMF1, MBD2, MATN1, RNASET2,
ARHGEF18, GSDMD, AVPI1, NUDT16-DT, INSR, LOC124900193, CCDC186, TMEM30A-DT, UBE2Q2P1, VARS2, EXOSC4, CHD4, RN7SL657P, GEN1, AC074032.1, ENSG00000250644, FASTKD4, AURKAIP1, AC024909.1, EPC1-AS1, OGFOD2, AC090587.2, ENSG00000263063, CBL, TLE1-DT,
LINC02610, PPP1CB, ZFP91, TM2D1, TTBK2, LOC100288637, NEK7, ZNF223, GPN3, MOAP1, PPP3CA, SNAI1, YIPF4, PET117, ENSG00000228801, GBA1LP, CDH13-AS2, GTF2IP4, ENSG00000235790, USP3-AS1, ATXN7L3, SLC2A13, RBM15B, NDUFC2, THAP3,
NUP42, ENSG00000231840, PDSS2, MYCBP2-AS1, HOXA13, FAM241A, RAP2B, PHACTR2, FANCA, KLF7, MATCAP1, GAD1, WDR6, ZNF24, VEZF1, FOXJ3, LRRC58, SNHG25, UQCRC2, GPSM2, C11orf68, ENSG00000228043, H2AC15, PARK7, MROH8,
LUC7L3, RPRD2, POLH, SYNE1, TSSK6, SMKR1, CUL4B, ZNF232-AS1, ARLN, LSM3, NDUFB10, FXR2, TMEM11-DT, HOMER2, CDKN3, SP4, C1QBP, MIR3124, ENSG00000254979, WDR55, ZNF146, IFT88, ENSG00000257252, CLN6, ENSG00000279901,
AC099343.2, ENSG00000279809, STARD4, TMEM134, DCP2, KDELR1, GOSR2, FAM167A, WASF2, HLA-F-AS1, INTS8, ENSG00000262879, AC012184.1, ADGRA2, API5, TDRD3, AP001160.3, TIGAR, LPP-AS2, SMG1P1, GALNT7, ATP6AP1, LPCAT4, GPAA1, TMEM64,
GFER, RPS13, LUC7L2, ZSWIM7, MPP1, CTU2, ZNF420, ENSG00000230555, G2E3, OTULIN-DT, DHX33, SEMA4B, ZNF34, ZNF529-AS1, SKIC2, SLC9A6, SNRPA1-DT, SGO1, PIN4, TRIM68, IFT70B, PLPPR3, RUSF1, ZNF407-AS1, CARD8-AS1,
ACYP1, DPH6-DT, MFSD8, PREB, CEBPG, RTN4IP1, TMBIM6, FAM133B, KLHL7, ZFAND2A-DT, POLR3A, LOC124904917, ENSG00000111671, CTDSP1, SERTAD3-AS1, ARHGAP31-AS1, AFG1L, AC104123.1, CBFA2T2, MIR4453HG, ENSG00000270344, NFRKB, MIR4434, SP1, BBLN,
CLEC16A, EMC3, DCTN6, MPZ, TLCD3B, KTN1-AS1, HDAC3, ENSG00000249141, NAA38, POLR3D, ENSG00000233937, MTG1, SFT2D1, LIPT2-AS1, NDUFA9, PRPS1, UBE2Z, DUBR, TMEM167B, ETFRF1, TCF12, AC134772.1, MT-CO1, SLC60A2-DT, USP53,
AL136301.1, LGR4-AS1, RPL36A-HNRNPH2, ALKBH4, PAIP2, ENSG00000266933, ADARB1, USP13, MT-TR, GTF3C1, BRF1, NT5DC3, ZSWIM9, SDHD, CPEB2, ATAD3B, PARD3B, VEZT, ENSG00000235159, ENSG00000238058, TRIM23, ZNF318, ABCA17P, MIRLET7I, ZGPAT,
GATA3, ENSG00000245552, AL138966.2, BAZ2A, RNU6-895P, SAR1A, ENSG00000280161, ENSG00000243193, SARS2, DUT, ZEB1, GPR137, TRIM28, NFE2L2, DLL1, FOCAD-AS1, TPD52, AAAS, RAB11FIP1, FRA10AC1, SH2D7, ATG16L1, TRMO, RPL35, GSTO2,
RELT, HNRNPAB, MLEC, ACSL1, MYO9A, C1GALT1, MIR6853, DENND4A, PIGK, SLC60A2, ANTKMT, AMH, CHFR, NAE1, AC090739.1, SNORD86, GUSBP2, PPP1R15A, EBAG9, SNHG5, RNF34, HAPSTR1, COA1, DUSP6, MTFP1,
DCAF6, ZMIZ1, CHP1, ENSG00000281010, PAG1, MIR33B, E2F6, DOK3, ENSG00000260282, CCNT2, TMEM168, CARD19, ZMIZ2, CYB561D1, PSMG4, ALAD, ATP5F1E, PARD6B, INO80E, C1orf198, TIGD3, EPM2AIP1, CLTB, MIDEAS-AS1, RNVU1-28,
MIR3684, IMMP2L, SEPTIN7P6, RAB10, HNRNPM, TUBD1, AP5M1, STRIP2, POLR3H, HADHA, BORA, MCPH1-DT, AC022364.1, LATS2, PEX14, OSM, CSAD, STRIP1, ZACN, KCTD3, EIF3I, CEP78, CRKL, MT-TP, AC026124.2,
RPS20, HIPK3, IVNS1ABP, KLHL20, MT2A, MRPS30, FRG1, H4C6, TTC13, ENSG00000260093, PRIM2, DCAF12, ZNF432, AC007663.3, HNRNPK, PSMD11, TMCC1, FAM174A-DT, TXNRD2, ZNF213-AS1, HDAC7, ENSG00000267592, MRPL20-AS1, TNFSF13B, MTPAP,
RXYLT1, ENSG00000229927, RUVBL1, OAZ2, ENSG00000279227, DNAAF10, IK, GOPC, RNU6-881P, BBS7-DT, FURIN, TM4SF19-AS1, CEBPZ, ENSG00000230955, DDX11-AS1, ATG101, TTC31, SGTA, SLU7, COX7A2L, CIP2A, MUS81, CCT8, TYK2, CLTA,
ENSG00000278009, MT-TC, GMFG, EVL, RP2, ATF7, LINC03146, NCK1, THAP7, SPEN, PTPRG, STRN3, YTHDF1, CASC3, SLC25A26, ADSL, MBD3, ZNF484, IFT80, NAT9, FIRRM, ATP6V0D1, TPK1, PSMA2, PARP16,
HYCC1, DRC5, ZNF175, AC007881.3, RASAL2-AS1, UBA6, KIAA1958, MORC2-AS1, ACADS, BRD3, SOBP, FMNL3, TLE2, RFESD, FBXW7, PAK2, ZNF354C, SNORA71E, SNORD48, PDCD6IP, AC008115.3, CNN3, FNBP4, DPY19L2P3, MAGEF1,
RBCK1, POLE4, YAF2, EIF4G2, SIAE, SPPL2A, MRPL51, ENSG00000254027, SMARCA5, FOXP1, MT1E, DNAJC19P4, AC010319.3, DCUN1D3, STK16, NRDC, SERTAD1, FAM13A, CDC42SE1, LINC01229, DICER1, CEBPA, S100A10, SS18L2, AC009133.4,
ENSG00000250519, ERO1A, AUH, DHX57, TKFC, DANCR, RBM12B, COPS8-DT, WIPI1, SSBP4, PFKL, ATP1B3, MAML1, KLF4, ZNF230-DT, MED19, TMEM135, ZFP69, THOC6, CSNK1G3, SLC25A16, THOC2, PKLR, EIF1AD, CDC73,
BCL2, ENSG00000267751, CFAP20DC, TK1, CDC25C, VAMP5, ARPC1A, PLCD1, MOGS, TMEM9B, DYNLT5, GXYLT1, ING5, SNRNP48, ZNF593, POLG, AC013468.1, ZC3HAV1, AL138831.2, FASTKD5, MACROD1, HTT, SMARCD1, TOB1, PIGO-AS1,
S100PBP, PDCD10, HSPA4, COPS6, ENSG00000141979, ACBD5, SMIM22, TRMT9B, ZNF568, MPZL1, CWC15, EXO1, NOXO1, ALG10, PNPT1, LOC122526780, PPP1R27, ENSG00000230641, H2AC10P, ACBD4, SSR4P1, LOC105370532, SMIM14, NUP98, FAHD1,
STT3A, AMMECR1L, REX1BD, SNORA57, TRNAU1AP, LOC102723701, VPS25, AC112220.2, FOXM1, RPS23, MRPL53, ENSG00000236519, USP40, NARS2, RNF138, AL023881.1, C5orf24, SNHG19, FRY, HCG25, TULP3, NUMA1, RER1, DECR2, MIR5588,
CTBS, EPG5, AGPS-DT, MSANTD2-AS1, EARS2, DAP3, AC055811.3, MAFG, SUGT1P3, ARB2A, ENSG00000267120, FST, RAB21, ZNF516, AP5S1, VPS13B, SLC7A11, CCDC159, MAP2K4P1, PTP4A1, TBCEL, MAML3, ZNF585B, ZNF311, TAMM41,
ELP4, APRT, FICD, MLH3, GUSBP1, FGF5, LARP7, ENSG00000256030, KARS1, AIP, INO80, BMS1, CHD2, B4GALT7, AC090115.1, TRAM2, DUSP2, DDX51, LZTS2, RDM1, ZNF547, NSL1, FTH1, KIFAP3, CBLN3,
H2BC4, PGM3, ZNF10, MIB2, MAST4, MYH9-DT, ZFAND5, LOC101927609, MT-ND4L, KMT5C, MCM3AP, GOSR1, BOD1L1, ZNF574, INIP, SEC23A-AS1, SPSB3, MLX, ENOPH1, HIGD2B, LRIG1, ENSG00000280233, NOD1, POLD1, SCARNA16,
FZR1, GALNT4, SFI1, AC090844.2, DDX59, COG1, ECH1, AC242426.3, MRPS16, WHSC1L2P, TAS1R1, ANKRA2, PLEKHM1, B2M, PSME1, LCA5, AP003498.1, VPS13B-DT, ATP7B, KAT6A, HSPA14, ENSG00000262728, RPL3, ENSG00000254860, RUNDC1,
PITX1-AS1, C17orf75, EFNA1, NEK2-DT, CAMK1D, DCXR-DT, POLR3C, TRIM69, ZCWPW1, CPT2, HSPD1, GRINA, UBE2L6, GUSBP5, GNPTG, ARHGEF6, OGT, NIPSNAP3B, CPLANE2, MPST, SESN2, MIR5087, SLC26A6, HIRIP3, AP003068.3,
TMEM117, CDC27, ENSG00000258982, TTC12, RAB27A, ZNF189, EEPD1, AC093503.1, FCHSD2, PHF5A, AC005520.3, PYM1, SLC30A1, PECR, RAP1GDS1, ENSG00000244573, HP1BP3, CROCCP2, AC008443.4, CCDC125, PRORP, MIB1, PRR3, MSMO1, HAUS7

Factor: MEN1 (menin 1)
